Enlarged Lung MP:0004882
Mus musculus, Enrichr library MGI Mammalian Phenotype Level 4 2024

Set type: genes associated with a phenotype
Resource: http://www.informatics.jax.org/

Genes (15):
- Adk (adenosine kinase)
- Atp7a (ATPase, copper transporting, alpha polypeptide)
- Cldn18 (claudin 18)
- Hlx (H2.0-like homeobox)
- Igf2r (insulin-like growth factor 2 receptor)
- Impact (impact, RWD domain protein)
- Kcnab3 (potassium voltage-gated channel, shaker-related subfamily, beta member 3)
- Lrrc8a (leucine rich repeat containing 8A VRAC subunit A)
- Ltbp4 (latent transforming growth factor beta binding protein 4)
- Mark2 (MAP/microtubule affinity regulating kinase 2)
- Nfe2l2 (nuclear factor, erythroid derived 2, like 2)
- Tlr4 (toll-like receptor 4)
- Twist2 (twist basic helix-loop-helix transcription factor 2)
- Vamp4 (vesicle-associated membrane protein 4)
- Wwtr1 (WW domain containing transcription regulator 1)
